Joint stiffness
Homo sapiens, DisGeNET, all sources

UMLS: C0162298
Class: Sign or Symptom

Score 0.1 to 0.3 (159):
FBN1, LMNA, SMAD4, ACTB, ACTG1, ACTG2, AGA, AKT1, ALDH3A2, ARSB, ASAH1, RERE, ATRX, BMPR1B, CBS, COL1A1, COL1A2, COL2A1, COL6A1, COL6A2, COL6A3, COL11A2, COL12A1, COMP, CYP27A1,
SLC26A2, ELN, EMD, ERCC1, ERCC2, ERCC5, ERCC6, EZH2, FBN2, FGF9, FGFR3, FGFR2, FHL1, FLII, FLNA, GABRD, GLB1, GLRA1, GLRB, GNS, GTF2I, GUSB, HGD, HPGD, HSPG2,
IDH1, IDH2, IDUA, INPPL1, IRF6, KRT83, L1CAM, LIMK1, LMX1B, LTBP2, LTBP3, MATN3, MECP2, KMT2A, MMP9, MMP13, MYBPC1, MYH3, NAGLU, NPR2, OCRL, PAX3, PCYT1A, PITX1, PLOD2,
PSMB8, PTEN, PTH1R, RAD21, RFC2, SGSH, SHOX, SKI, SLC16A2, MAP3K7, TBX5, TNNI2, TNNT3, TPM2, UBA1, CLIP2, WFS1, WRN, GDF5, SMC1A, KCNAB2, EED, BANF1, CCN6, BAZ1B,
SMC3, SLC6A5, NOG, ADAMTS2, MACROH2A1, GTF2IRD1, ADAMTSL2, MFN2, GPHN, SF3B4, ZMPSTE24, EMG1, DEAF1, RAI1, SRCAP, RAB3GAP1, RAB18, IQSEC2, SYNE2, SYNE1, TGDS, SUZ12, LEMD3, RAB3GAP2, NIPBL,
PNKD, PTPN22, TBL2, ADAMTSL4, GTPBP2, DYM, ASPN, SETD5, HDAC8, SALL4, ERGIC1, EPG5, TRPV4, FKBP10, PIEZO2, PRDM16, NSD1, GNPTAB, TMEM43, FUZ, ADAMTS10, VANGL1, GNPTG, ATAD1, PRRT2,
ANTXR2, TBC1D20, HGSNAT, PTF1A, NALCN, SUMF1, SH3PXD2B, CISD2, RNU4ATAC

Score below 0.1, mostly text-mined (4):
- NT5E (5'-nucleotidase ecto)
- PTH (parathyroid hormone)
- ROM1 (retinal outer segment membrane protein 1)
- ADAMTS17 (ADAM metallopeptidase with thrombospondin type 1 motif 17)
